hsa-miR-603
Homo sapiens, Harmonizome dataset TargetScan Predicted Nonconserved microRNA Targets

microRNA 603. microRNAs (miRNAs) are short (20-24 nt) non-coding RNAs that are involved in post-transcriptional regulation of gene expression in multicellular organisms by affecting both the stability and translation of mRNAs. miRNAs are transcribed by RNA polymerase II as part of capped and polyadenylated primary transcripts (pri-miRNAs) that can be either protein-coding or non-coding. The primary transcript is cleaved by the Drosha ribonuclease III enzyme to produce an approximately 70-nt stem-loop precursor miRNA (pre-miRNA), which is further cleaved by the cytoplasmic Dicer ribonuclease to generate the mature miRNA and antisense miRNA star (miRNA*) products. The mature miRNA is incorporated into a RNA-induced silencing complex (RISC), which recognizes target mRNAs through imperfect base pairing with the miRNA and most commonly results in translational inhibition or destabilization of the target mRNA. The RefSeq represents the predicted microRNA stem-loop. [provided by RefSeq, Sep 2009] (NCBI Entrez Gene Database, 693188)

Link: http://www.targetscan.org/cgi-bin/targetscan/vert_70/targetscan.cgi?mirg=hsa-miR-603
Set type: microRNA
Association: target gene-microRNA associations predicted using nonconserved miRNA seed sequences
Measurement: association by computational motif search

Genes (548):
FABP1, RGPD4, NFIL3, RGPD6, RGPD3, GCC2, PABIR2, RASSF8, ARHGAP5, SNIP1, EIF1AY, ZNF493, NDUFS5, ZYG11B, FREM2, CDC40, GIMAP8, ABCC2, ENPP4, CFAP61, RGPD8, FANCL, PGR, RAD51C, TMEM167A,
HHLA1, CYP51A1, CCDC169, SEC31A, CYCS, TRPC1, FSTL5, SMAD9, TMEM53, SEC22C, TGDS, GSPT2, RGPD5, MYO18B, DNAJB3P, ZNF789, FBXO47, CCNDBP1, FAM161A, GPR137C, TOMM20, HERC2, TMED5, SLC6A12, FGR,
SESN1, BOD1L1, GTPBP10, CR1, LBR, PSMA8, BCOR, NUDT16, ZC3HC1, DENND1B, RNF146, UNC45A, PTGER2, MBL2, CDKL2, ATP6V1D, C6, NSRP1, ABCB10, ALG2, PDHA1, LYRM7, PI15, MTMR9, PDS5B,
ZNF264, TFCP2, NAPEPLD, FAM177B, CLDN12, TMEM182, DPYSL2, WIF1, KLHL13, PRP4K, KIF11, AP3B1, STAG3L4, COMMD8, MED24, USP42, ANKS1B, LAMTOR3, AP4E1, COCH, FZD8, NAP1L3, SLC19A3, RRAS2, DENND10,
ACE2, LHX8, PCDHB6, TRIM36, ZNF611, SNAP23, PPHLN1, PTH2R, PITPNM3, FBXO42, TBCCD1, PLAAT5, FCRL2, MDM2, GOLGA6L9, MXRA7, ST13, TFAP2C, FHAD1, ELOVL4, CD164, GCM1, CNNM3, NTM, HORMAD2,
NIFK, GPR34, CD1D, VASN, ZC4H2, TRIB1, RASSF5, SSH2, STXBP3, PARP11, SGSM2, CCDC93, PITPNM1, CCDC122, C1orf216, KIF20B, RFK, MDFIC, TTC32, ATM, ORAI1, POLRMT, KCNA2, DCLK1, AP3M1,
SLC6A14, TMEM185A, TCEA1, EPB41L5, ANKRD20A4P, OPTN, ANKRD20A2P, ANKRD20A1, ANKRD20A3P, SRF, PTGFRN, INSYN2A, PSD4, ZNF845, NEDD1, MCMDC2, RANBP17, TRIP13, CMAS, ZNF69, CEP135, OLFML1, MMGT1, ATP1B3, ALG6,
C5orf24, ZNF566, SPATA2, ITGB8, SOX11, DSC2, CRK, CASP3, FYRD1, TIPE1, MEF2A, ACTR3, DIRAS2, ITGB3, FMN2, FANCI, SIMC1, UBAC1, ABCC6, ZCCHC2, NPTX1, LGALSL, FLJ45513, BMS1, IMPG1,
ASAP1, DTWD1, PCMTD1, ITGAM, CAV2, SRD5A1, TM9SF3, DCAF8L1, ASB7, ARHGEF35, TMIGD1, ZNF670, RSBN1, TMEM26, EEF2K, EPHA5, LYZ, EAF1, ZNF574, SCARA5, NEDD9, FGF1, HPGDS, CDADC1, MAP10,
RBM11, FCRL1, PRPS1, BAG5, PARG, LONRF2, SORL1, ASZ1, CEBPG, TNFAIP3, HDAC11, YPEL5, FAM227B, NAE1, LOC100507462, SFTPA2, COXFA4, PKP4, PLEKHA1, TLCD4-RWDD3, ATF7, GLT1D1, AGTPBP1, EED, GOLGA7,
RBMX, FBXO4, TRPC5, ME2, SLC26A2, DOCK8, MIMS1, PCTP, PSMC2, HECTD1, PLSCR4, RASGEF1C, GOT2, NOL9, DDX60L, SSH1, DTX4, NUP133, DCAKD, TRAPPC11, DLG2, APMAP, LRIT2, ZNF782, CCR9,
IWS1, TIFA, TMEM106C, ATP2B1, ANO2, UTP14C, MMS19, KCTD10, TP63, SLC25A20, ST18, GPAT3, PCDHB3, KIAA1217, OXNAD1, AURKA, CACNA1I, COX15, SYNRG, SOCS6, UBQLN2, PRRC1, CDK5R1, SCAF11, TTC9,
DACH2, MTDH, EN2, SH3BP4, FASTKD5, SEPHS1, PPCS, POLR1B, XG, AKAP17A, EIF4ENIF1, DEPP1, PDE6G, SLC7A2, SEC23B, CPNE3, ACOT2, NTRK2, RAD17, GABRA6, FABP5, SNRPC, PRDM9, ZNF519, SLC7A11,
GZF1, TRPM8, MCL1, OLFM4, SATB1, ZNF599, KRT36, ZIC1, KCNJ1, RAB6A, ACOT1, TLR7, CALCRL, TNRC6C, MAPRE1, CHST2, PHKA1, PEG3, ADNP, SFMBT1, TMEM202, SHISA9, ZNF211, ANXA7, SLC39A12,
ZNF354C, CBL, SMARCE1, SH3GL2, IMPACT, STYXL1, CACNB2, CDK19, NADK2, PDE12, RIPPLY1, RAB27B, NR4A2, EIF2B2, GNB4, NUP62CL, SACM1L, OARD1, NSD3, FPGT, PLXNA4, INO80C, NEUROD1, LDHA, SYNJ2,
KIRREL2, KIF2C, DLG1, AK4, SIRAL1, RNF182, DDX4, CDH2, OFD1, ZNF197, C1GALT1, ABHD13, ZBTB1, SF1, CSNK1G3, ZNF793, SYN2, PLAT, WDR76, RGMB, ZDBF2, ZNHIT6, ZNF543, COL11A1, ERO1A,
KIAA0232, POLR1D, GEMIN8, RANBP2, SSX3, GRIP1, BTRC, SAMTOR, ST20-MTHFS, CRYBG1, IQCB1, SYT13, IPO11, SHROOM2, G6PC2, FLOT2, COMP, TAS2R20, CYP1B1, SLC28A3, DNAJA3, PNRC1, BCAT1, ASCC1, CCSER1,
FAM110C, MTHFS, ANKRD12, OSBPL9, PRPF39, IL40, FFAR4, HELZ, CTCF, ZNF614, CLIC6, EPG5, SYNCRIP, NEBL, KBTBD3, CDC27, TTC3, PIN4, NPY1R, GATD3, DTD1, RBM44, AK3, TMTC4, GUCY1A1,
CHTOP, NBPF11, SPATA45, SLA, MAP3K14, MPP7, SRI, PIBF1, RNF34, APPL2, STRA6, ZNF529, DSEL, NR4A3, NBPF3, GRIA1, MGAT4B, CLCF1, ZSWIM5, VPS13D, POLH, TMEM215, LCLAT1, KIAA0040, RIPOR3,
DPY19L4, PCDH20, MTF2, SPRR2G, SUN2, TOP1, NSUN2, MACIR, NNT, MGAT4A, RNF112, ATP5PF, PATE4, PTCH2, ZNF117, UBFD1, HS2ST1, VXN, MOB3B, GRSF1, BMP3, MANF, MKRN2, SUCLA2, SBK1,
LLPH, CATSPERE, TMEM87A, FEZ2, ZBTB24, SNRNP48, SMIM17, KCNH5, KIAA0586, VTCN1, SLCO1B3, NLRC3, GABRB3, MYO9B, TMEM245, F9, FLRT2, DCAF7, GLG1, PPP2R5C, SLFN13, FOXP2, METTL21A, TIA1, LSM8,
TOP2A, ITGA1, KCNK2, MRPS10, ZNF280D, RBAK, TFAM, BTN2A1, MIPOL1, TRPM7, ADPRM, GINS1, ZNF549, RADX, SLC19A2, NOL4, OSTC, EVI2A, EP400, RIC1, PAK2, ZBTB5, ZNF148
